Organism: Homo sapiens
Source: Harmonizome dataset Pathway Commons Protein-Protein Interactions
Set type: interacting protein
Association: protein-protein associations from low-throughput or high-throughput protein-protein interaction data
Measurement: association by data aggregation

Genes (332):
APP, ALPP, TUBB4A, RPL19, NDUFA13, TM9SF2, GIGYF1, RPL22, CLTA, SDHA, VAPA, SEC61B, HADHA, SLC37A4, RAB21, CLPB, TOMM22, AURKB, SLC25A13, TUBB, VDAC1, TMED4, INF2, RPL17, AIFM1,
VIM, SLC25A11, ACOT8, LRPPRC, IMMT, TUBB6, FANCD2, UQCRC1, MTA2, IRAK1, PRMT1, RAB5C, SPTLC1, MAIP1, COX4I1, SLC25A10, EEF1B2, SLC1A5, RAB1B, RUVBL2, SLC25A3, POLDIP3, SCAMP3, MARS1, CANX,
DHRS7, NDUFS7, ELOC, COX6C, XPOT, PNKD, VAT1, TMX1, FANCI, STAT3, HSPA6, RPL23, RPL8, TUBB3, ERLIN1, SSR4, ALYREF, FANCE, RBMX, RPL6, PGRMC2, RPL4, SNRPF, ATP5PB, BAG2,
BSG, ALPG, DNAJA1, SACM1L, BCAP31, TMED2, ATP5MK, RPL27, BAX, RPS14, EEF2, PPP2R1A, ATP1A1, YWHAB, EIF4A1, BCLAF3, RANBP9, DNAJC11, RPS27, SERBP1, ARCN1, HNRNPDL, NAP1L1, MMS19, COX5A,
SLC25A12, NPM1, ATP5PD, PPP1R12A, RPL36, CCDC85C, FAM162A, RFT1, IMPDH2, STOML2, MTX1, SYNJ2BP, RAB11A, HNRNPD, RPN1, MLF2, SFXN1, DDX39A, PCYOX1, RPL29, TASOR2, SCO2, RCN2, PCBP1, UBE2C,
TXN, TAGLN2, GTF3C3, STUB1, CLTC, RAB14, CEPT1, PPP6C, ACTB, VAMP3, RAB6A, PRKDC, FAM186B, AFG3L2, ECPAS, RPLP1, RPN2, SMC4, CSE1L, TARS2, SEC22B, DPM1, PABPC1, CHTOP, UQCRC2,
RPL18, TIMM50, ATP1B3, SAMM50, EEF1G, SSR3, CCDC47, XPO5, AUP1, ATP2A2, SPECC1, CPT2, TMEM33, ATXN10, SLC25A6, LETM1, UFL1, SSR1, FKBP8, EPHX1, CCT2, GNB3, DNAJC7, NDUFAF4, SLC25A5,
TTC1, DDX39B, PTRH2, RPLP2, RPL23A, USP7, TFRC, NDUFA5, SLC16A1, PHB1, PHB2, PHGDH, XRCC5, ERLIN2, POLR2H, CALM1, ST13, RPL35, SLC25A4, ERH, CDIPT, TECR, RPS6, ZMPSTE24, ATP5PF,
HSPBP1, ATP5MF, CCT5, TIMM23, VDAC2, CHP1, ZNG1F, ALG1, YBX1, CHCHD3, LMAN1, GCN1, PGRMC1, LYPLAL1, PPP2CB, POLDIP2, C3, TMEM205, SRSF2, XPO1, FLOT1, RAD23A, PSMD6, CYB5B, HSD17B12,
RPS28, PARP1, HNRNPK, KRTCAP2, MLLT11, TNPO3, CYB5R3, GID8, TNPO2, EMD, SLC25A18, ABHD12, KPNB1, PCNA, SKP1, NDUFS3, DHRS7B, HACD3, BZW1, TMED10, SLC25A1, YWHAZ, GTF3C5, ATP5F1D, COXFA4,
MISP, DNAJA4, RUVBL1, RBBP4, CCDC124, IRS4, DNAJA2, NIPSNAP1, PSMD2, NOMO3, ELOB, SDF4, PPP1CA, PPP2R1B, PCBP2, SV2A, RPL26, TMEM109, LMAN2, CLPP, NUP205, SLC3A2, HADHB, RPL21, OSBPL8,
SYNGR1, ATP5F1A, ARL8A, EPRS1, RPL15, CLPX, RPL7, ATP5PO, TUBB4B, CCT7, LAMP1, TIMM10, TUBB2A, BCLAF1, M6PR, ESYT2, RPS4X, HNRNPM, UBC, EIF2S1, IARS1, ATXN2L, COX17, SEC61A1, NDUFA8,
YWHAE, RAB10, DHCR7, STIP1, HSP90AB1, MTX2, STAT2, RPL12, HSP90AA1, RAB7A, TRIM28, MAD2L1, TNS2, RPL13, RPS3A, ASPH, RPL5, HM13, RPSA, ATP5F1C, SRPRB, RPL3, NDUFAF3, DAD1, TOMM70,
NUCLEOLIN, TMOD3, ATP5MG, PPP2R5C, RANBP1, KPNA2, C1QBP

Gene list: CHCHD6
coiled-coil-helix-coiled-coil-helix domain containing 6.  (NCBI Entrez Gene Database, 84303)
Link: http://www.ncbi.nlm.nih.gov/gene/84303
